# Carfentanil Action Pathway

Organism: Mus musculus
Source: SMPDB, Enrichment Map gene sets
Note: members projected from human orthologs

Genes (25):
- Adra1a (adrenergic receptor, alpha 1a)
- Atp1a1 (ATPase, Na+/K+ transporting, alpha 1 polypeptide)
- Atp1a2 (ATPase, Na+/K+ transporting, alpha 2 polypeptide)
- Atp1a3 (ATPase, Na+/K+ transporting, alpha 3 polypeptide)
- Atp1b1 (ATPase, Na+/K+ transporting, beta 1 polypeptide)
- Atp1b2 (ATPase, Na+/K+ transporting, beta 2 polypeptide)
- Atp1b3 (ATPase, Na+/K+ transporting, beta 3 polypeptide)
- Cacna1a (calcium channel, voltage-dependent, P/Q type, alpha 1A subunit)
- Cacna2d2 (calcium channel, voltage-dependent, alpha 2/delta subunit 2)
- Cacnb1 (calcium channel, voltage-dependent, beta 1 subunit)
- Chrna4 (cholinergic receptor, nicotinic, alpha polypeptide 4)
- Chrnb2 (cholinergic receptor nicotinic beta 2 subunit)
- Drd1 (dopamine receptor D1)
- Grin1 (glutamate receptor, ionotropic, NMDA1 (zeta 1))
- Grin2a (glutamate receptor, ionotropic, NMDA2A (epsilon 1))
- Htr1a (5-hydroxytryptamine (serotonin) receptor 1A)
- Kcnd2 (potassium voltage-gated channel, Shal-related family, member 2)
- Oprm1 (opioid receptor, mu 1)
- Pcsk2 (proprotein convertase subtilisin/kexin type 2)
- Pomc (pro-opiomelanocortin-alpha)
- Scn10a (sodium channel, voltage-gated, type X, alpha)
- Scn1b (sodium channel, voltage-gated, type I, beta)
- Slc6a2 (solute carrier family 6 (neurotransmitter transporter, noradrenalin), member 2)
- Slc6a3 (solute carrier family 6 (neurotransmitter transporter, dopamine), member 3)
- Slc6a4 (solute carrier family 6 (neurotransmitter transporter, serotonin), member 4)

Identifier: SMP0000414
